Organism: Macaca mulatta
Source: Gene Ontology annotations
Aspect: biological process
Evidence codes: IBA biological aspect of ancestor; IEA electronic annotation

Genes annotated directly (3):
- FGFR2: involved in, IEA; IBA
- FGFR1: involved in, IEA; IBA
- FRS2: involved in, IEA; IBA

Genes annotated directly: involved in, IEA (12):
RAB14 ZNF346 CEP57 FLRT1 FLRT3 FLRT2 CHRD TRIM71 PTPN11 TBX2 NOG FGFRL1

Genes annotated directly: involved in, IBA; IEA (6):
FGF1 FGF19 FGF21 FGF3 FGFR3 FRS3

Genes annotated directly: involved in, IBA (15):
- FGF10
- FGF16
- FGF18
- FGF2
- FGF20
- FGF22
- FGF23
- FGF4
- FGF5
- FGF6
- FGF7
- FGF8
- FGF9
- KL (klotho)
- SHCBP1 (SHC binding and spindle associated 1)

GO term: fibroblast growth factor receptor signaling pathway
The series of molecular signals generated as a consequence of a fibroblast growth factor receptor binding to one of its physiological ligands.
Identifier: GO:0008543
Synonyms: FGF receptor signaling pathway; FGF receptor signalling pathway; FGFR signaling pathway; fibroblast growth factor receptor signalling pathway
Parent terms: is a cell surface receptor protein tyrosine kinase signaling pathway; part of cellular response to fibroblast growth factor stimulus
Child terms with annotated genes: fibroblast growth factor receptor apoptotic signaling pathway (1)
